PD182057
Homo sapiens, Probes & Drugs

Targets (5):
- CA1 (carbonic anhydrase 1): biochemical pActivity 5.41
- CA2 (carbonic anhydrase 2): biochemical pActivity 7.33
- CA5A (carbonic anhydrase 5A): biochemical pActivity 7.25
- CA5B (carbonic anhydrase 5B): biochemical pActivity 7.25
- CA9 (carbonic anhydrase 9): biochemical pActivity 6.98
